Phenotype: bud morphology: abnormal
Species: Candida albicans SC5314
Database: Candida Genome Database phenotype annotations
Description: The size or shape of the bud.

Genes whose perturbation gives this phenotype (7):
- CDC12 (septin): conditional, heterozygous diploid, classical genetics, elevated temperatures, elongated buds PMID:22886998
- CSE4 (centromeric DNA-binding histone H3-like protein): repressible, heterozygous diploid, classical genetics, large-budded cells PMID:12271118
- ESP1 (separase): repressible, heterozygous diploid, classical genetics, repressing media (+methionine and cysteine), enlarged buds PMID:31411946
- RVS161 (amphiphysin-like protein): null, homozygous diploid, classical genetics, buds are larger and rounder than wild type PMID:19596778
- RVS167 (amphiphysin): null, homozygous diploid, classical genetics, buds are larger and rounder than wild type PMID:19596778
- SOL1 (Sol1p): null, heterozygous diploid, classical genetics, some buds are elongated; phenotype is less severe than that of the homozygous null mutant PMID:15814839; null, homozygous diploid, classical genetics, some buds are elongated PMID:15814839
- SUR7 (Sur7p): null, homozygous diploid, classical genetics PMID:21115741
